EIF2AK1 (eukaryotic translation initiation factor 2 alpha kinase 1)
Homo sapiens, KEA3, mentha library

Content: binding partners from mentha

Interacting proteins (17):
HSP90AA1, EAF1, FASLG, LIG4, DELE1, HSPA8, HSP90AB1, NAF1, CDC37, ATRX, POLD1, DDX20, CDK6, RBM14, MFAP1, AP3B1, MDM2
